# Cytotoxic CD8+ T cell, Spleen, Colon Cancer

Organism: Mus musculus
Source: CellMarker 2.0
Tissue: Spleen
Condition: Colon Cancer

Marker genes (8):
- Lag3 (lymphocyte-activation gene 3): reported as CD223; experiment (PMID 34912335)
- Ifng (interferon gamma): experiment (PMID 34912335)
- Cd8a (CD8 subunit alpha): experiment (PMID 34912335)
- Entpd1 (ectonucleoside triphosphate diphosphohydrolase 1): experiment (PMID 34912335)
- Mki67 (antigen identified by monoclonal antibody Ki 67): reported as Ki67; experiment (PMID 34912335)
- GrzB: experiment (PMID 34912335)
- CD279: experiment (PMID 34912335)
- Ctla4 (cytotoxic T-lymphocyte-associated protein 4): experiment (PMID 34912335)

Cell Ontology: CL:0000794
Papers: Conditional Deletion of Pdcd1 Identifies the Cell-Intrinsic Action of PD-1 on Functional CD8 T Cell Subsets for Antitumor Efficacy. Frontiers in immunology 2021 (PMID 34912335)
